Gene set: Human adenovirus 41 penton base
Species: Homo sapiens
Database: Enrichr library Virus-Host PPI P-HIPSTer 2020
Set type: human proteins that interact, or are predicted to interact, with a virus or viral protein
Resource: http://phipster.org/

Genes (19):
- BAG3 (BAG cochaperone 3)
- CEP55 (centrosomal protein 55)
- ESR1 (estrogen receptor 1)
- GRB2 (growth factor receptor bound protein 2)
- RB1 (RB transcriptional corepressor 1)
- RBL1 (RB transcriptional corepressor like 1)
- RBL2 (RB transcriptional corepressor like 2)
- SFN (stratifin)
- SRC (SRC proto-oncogene, non-receptor tyrosine kinase)
- STAT1 (signal transducer and activator of transcription 1)
- STAT3 (signal transducer and activator of transcription 3)
- TNIP2 (TNFAIP3 interacting protein 2)
- VHL (von Hippel-Lindau tumor suppressor)
- YWHAB (tyrosine 3-monooxygenase/tryptophan 5-monooxygenase activation protein beta)
- YWHAE (tyrosine 3-monooxygenase/tryptophan 5-monooxygenase activation protein epsilon)
- YWHAG (tyrosine 3-monooxygenase/tryptophan 5-monooxygenase activation protein gamma)
- YWHAH (tyrosine 3-monooxygenase/tryptophan 5-monooxygenase activation protein eta)
- YWHAQ (tyrosine 3-monooxygenase/tryptophan 5-monooxygenase activation protein theta)
- YWHAZ (tyrosine 3-monooxygenase/tryptophan 5-monooxygenase activation protein zeta)
